Organism: Homo sapiens
Source: miEAA, miRWalk GO mature

microRNAs (157):
hsa-miR-378a-3p, hsa-miR-18a-5p, hsa-miR-421, hsa-miR-126-3p, hsa-miR-193a-5p, hsa-miR-215-5p, hsa-miR-339-5p, hsa-miR-18a-3p, hsa-miR-148b-3p, hsa-miR-33a-5p, hsa-miR-107, hsa-miR-19a-3p, hsa-miR-181a-5p, hsa-miR-205-5p, hsa-miR-19b-3p, hsa-miR-136-5p, hsa-miR-92b-5p, hsa-miR-34b-3p, hsa-miR-143-3p, hsa-miR-181c-5p, hsa-miR-378a-5p, hsa-miR-106b-5p, hsa-miR-153-3p, hsa-miR-1229-3p, hsa-miR-132-3p,
hsa-miR-93-3p, hsa-miR-146b-5p, hsa-miR-221-3p, hsa-miR-630, hsa-miR-124-3p, hsa-miR-769-3p, hsa-miR-1260b, hsa-miR-15b-5p, hsa-miR-29b-3p, hsa-miR-802, hsa-miR-146a-5p, hsa-miR-24-3p, hsa-miR-424-5p, hsa-miR-744-5p, hsa-miR-34b-5p, hsa-miR-1296-5p, hsa-miR-199b-5p, hsa-miR-504-5p, hsa-miR-484, hsa-miR-296-3p, hsa-miR-505-5p, hsa-miR-877-3p, hsa-miR-192-5p, hsa-miR-34c-5p, hsa-miR-562,
hsa-miR-133a-3p, hsa-miR-204-5p, hsa-miR-7-5p, hsa-miR-100-5p, hsa-miR-185-5p, hsa-miR-642a-5p, hsa-miR-26a-5p, hsa-miR-324-3p, hsa-miR-622, hsa-miR-328-3p, hsa-miR-149-5p, hsa-miR-34a-5p, hsa-miR-210-3p, hsa-let-7c-5p, hsa-miR-519c-3p, hsa-miR-17-5p, hsa-miR-96-5p, hsa-mir-31, hsa-miR-29a-3p, hsa-miR-223-3p, hsa-miR-331-3p, hsa-miR-1-3p, hsa-miR-20a-5p, hsa-miR-335-5p, hsa-miR-145-5p,
hsa-miR-101-3p, hsa-miR-125a-5p, hsa-miR-423-3p, hsa-miR-199a-5p, hsa-miR-31-3p, hsa-miR-31-5p, hsa-mir-491, hsa-miR-29c-3p, hsa-miR-10a-5p, hsa-miR-17-3p, hsa-miR-193b-3p, hsa-miR-1180-3p, hsa-miR-122-5p, hsa-miR-200c-3p, hsa-miR-320a-3p, hsa-miR-217-5p, hsa-miR-214-3p, hsa-miR-16-5p, hsa-miR-383-5p, hsa-miR-377-3p, hsa-miR-375-3p, hsa-miR-125b-5p, hsa-miR-98-5p, hsa-miR-21-5p, hsa-miR-222-3p,
hsa-miR-449a, hsa-miR-24-2-5p, hsa-miR-93-5p, hsa-miR-92a-3p, hsa-miR-103a-3p, hsa-miR-92b-3p, hsa-miR-199a-3p, hsa-let-7b-5p, hsa-miR-30b-5p, hsa-miR-148a-3p, hsa-miR-425-3p, hsa-miR-22-3p, hsa-miR-197-3p, hsa-miR-429, hsa-miR-130b-3p, hsa-miR-23b-3p, hsa-miR-625-5p, hsa-miR-138-5p, hsa-miR-212-3p, hsa-miR-671-5p, hsa-miR-451a, hsa-miR-26b-5p, hsa-miR-320c, hsa-miR-10b-5p, hsa-let-7d-5p,
hsa-miR-106b-3p, hsa-miR-155-5p, hsa-let-7a-5p, hsa-miR-346, hsa-miR-30c-5p, hsa-miR-342-3p, hsa-miR-128-3p, hsa-miR-491-5p, hsa-miR-30a-5p, hsa-miR-542-3p, hsa-miR-15a-5p, hsa-miR-152-3p, hsa-miR-584-5p, hsa-let-7g-5p, hsa-miR-615-3p, hsa-miR-324-5p, hsa-miR-365a-3p, hsa-miR-20b-5p, hsa-miR-23a-3p, hsa-miR-200b-3p, hsa-miR-182-5p, hsa-miR-196b-5p, hsa-miR-760, hsa-miR-181b-5p, hsa-miR-195-5p,
hsa-miR-191-5p, hsa-miR-296-5p, hsa-miR-196a-5p, hsa-miR-181d-5p, hsa-miR-20a-3p, hsa-miR-183-5p, hsa-miR-25-3p

microRNA set: GO0043524 negative regulation of neuron apoptotic process
